Organism: Homo sapiens
Source: Enrichr library Rummagene transcription factors
Set type: gene sets mined from supplementary tables of open-access papers
Resource: https://rummagene.com/

Genes (40):
IRAK4, GTF2F1, C9, FGF4, GUCY1A1, MAL2, TIMP2, PRKAR2B, HMOX1, INCENP, IMP4, AP3S1, RARA, TRIB3, SUCLG1, NT5C3A, KRT8, PRLR, IL6, INS, GCH1, KAT2B, MYL7, DLGAP5, RPL39L,
TNFSF9, DKC1, CDKN2C, PSMB9, SELENOP, CSRP2, PNPT1, IL9, ANGPTL4, GPD1, DIO1, CD55, GSTK1, YIPF6, SAMHD1

Gene set: PMC7300082-41598 2020 66556 MOESM11 ESM.xlsx-Supplementary Table 10-REL REL
Study: PMC7300082
